Lung_not_cancer_Bhattacharya09_84genes_FEV1PercentPredictedorFEV1/FVC
Homo sapiens, GeneSigDB

SuppTable 5b. Correlation analysis between gene expression and FEV1 percent predicted or FEV1/FVC

Tissue: Lung not cancer
Study organism: Human
Platform: affy_U133Plus2
Source paper: PMID 18849563, SuppTable5b1

Genes (76):
- WBP4 (WW domain binding protein 4)
- UBTF (upstream binding transcription factor)
- ADAMDEC1 (ADAM like decysin 1)
- MTARC2 (mitochondrial amidoxime reducing component 2)
- PYHIN1 (pyrin and HIN domain family member 1)
- MCUR1 (mitochondrial calcium uniporter regulator 1)
- SLC12A3 (solute carrier family 12 member 3)
- EI24 (EI24 autophagy associated transmembrane protein)
- LTBP4 (latent transforming growth factor beta binding protein 4)
- IFT20 (intraflagellar transport 20)
- ZNF23 (zinc finger protein 23)
- KPNA1 (karyopherin subunit alpha 1)
- PGA5 (pepsinogen A5)
- ANKRD6 (ankyrin repeat domain 6)
- LGALS8 (galectin 8)
- APOBEC1 (apolipoprotein B mRNA editing enzyme catalytic subunit 1)
- AC003029.1
- H2AJ (H2A.J histone)
- SLC2A3 (solute carrier family 2 member 3)
- SOX4 (SRY-box transcription factor 4)
- SH3GL3 (SH3 domain containing GRB2 like 3, endophilin A3)
- RBBP6 (RB binding protein 6, ubiquitin ligase)
- CHRNB3 (cholinergic receptor nicotinic beta 3 subunit)
- APBB2 (amyloid beta precursor protein binding family B member 2)
- MS4A1 (membrane spanning 4-domains A1)
- SEPHS1 (selenophosphate synthetase 1)
- ZNF204P (zinc finger protein 204, pseudogene)
- KLHDC10 (kelch domain containing 10)
- COL10A1 (collagen type X alpha 1 chain)
- LARP7 (La ribonucleoprotein 7, transcriptional regulator)
- LMAN1L (lectin, mannose binding 1 like)
- NT5C1B-RDH14 (NT5C1B-RDH14 readthrough)
- SPAM1 (sperm adhesion molecule 1)
- GOLGA8B (golgin A8 family member B)
- PNISR (PNN interacting serine and arginine rich protein)
- HPGD (15-hydroxyprostaglandin dehydrogenase)
- PPP3CC (protein phosphatase 3 catalytic subunit gamma)
- BUB1 (BUB1 mitotic checkpoint serine/threonine kinase)
- ZNF248 (zinc finger protein 248)
- ZNF44 (zinc finger protein 44)
- GPR52 (G protein-coupled receptor 52)
- PPP1R3C (protein phosphatase 1 regulatory subunit 3C)
- ZNF177 (zinc finger protein 177)
- ADCYAP1 (adenylate cyclase activating polypeptide 1)
- IGHG1 (immunoglobulin heavy constant gamma 1 (G1m marker))
- AUNIP (aurora kinase A and ninein interacting protein)
- ZNF302 (zinc finger protein 302)
- ATXN3 (ataxin 3)
- RHOT1 (ras homolog family member T1)
- HMGN3 (high mobility group nucleosomal binding domain 3)
- NAA35 (N-alpha-acetyltransferase 35, NatC auxiliary subunit)
- AMIGO2 (adhesion molecule with Ig like domain 2)
- PTCH1 (patched 1)
- GTF2H2C (GTF2H2 family member C)
- KIT (KIT proto-oncogene, receptor tyrosine kinase)
- LRP5 (LDL receptor related protein 5)
- MYT1 (myelin transcription factor 1)
- MIR568 (microRNA 568)
- QKI (QKI, KH domain containing RNA binding)
- RP11-785H5.1
- ARHGEF12 (Rho guanine nucleotide exchange factor 12)
- KANK3 (KN motif and ankyrin repeat domains 3)
- MECP2 (methyl-CpG binding protein 2)
- RCBTB1 (RCC1 and BTB domain containing protein 1)
- CR1 (complement C3b/C4b receptor 1 (Knops blood group))
- DLC1 (DLC1 Rho GTPase activating protein)
- RUNX1T1 (RUNX1 partner transcriptional co-repressor 1)
- IL24 (interleukin 24)
- ABHD6 (abhydrolase domain containing 6, acylglycerol lipase)
- HHEX (hematopoietically expressed homeobox)
- NSMCE4A (NSE4A component of SMC5/6 complex)
- ELP1 (elongator acetyltransferase complex subunit 1)
- KLHL22 (kelch like family member 22)
- LUC7L3 (LUC7 like 3 pre-mRNA splicing factor)
- PYROXD1 (pyridine nucleotide-disulphide oxidoreductase domain 1)
- TNFSF18 (TNF superfamily member 18)
